# neutrophil differentiation (GO:0030223)

Organism: Danio rerio
Source: FishEnrichr library GO Biological Process GeneRIF Predicted zscore
Set type: genes predicted for the term from their co-expression with genes already linked to it

Genes (91):
ahr2 ak2 aqp1a.1 aqp8a.1 bmp10 cap1 cav1 cd164 cd2ap cdh5 cebp1 cebpa cfl1l creb3l2 cxcr4b cybb dusp6 egfl7 eif3ha eng enpp2 entpd1 erg etsrp fli1rs
flna flt1 flt4 foxc1b gab2 gadd45aa glrx2 gna12a grna hlx1 ifi30a il4r.1 il6st inpp5d kdr kdrl klf2b klf6a krt8 lrrk2 mafba mcamb mmp14b mmp25b mpx
msna myo1cb myo1ea naca nme2b.1 notch1b optn pak2a ponzr1 ptpn6 rab1ab rac2 rgs2 rhoaa rock2a rpl22 rpl22l1 rpl3 rpl5a runx3 scinlb selp slc7a3a snx5 sox18
spi1b stab2 tgfb3 tie1 tlr3 tlr5a tlr5b tmsb4x tnfrsf1a tp63 tpm4a vclb vdac2 vgll4b wasb ybx1
